Lonchophylla chocoana: curated Gene Ontology annotations
Source: UniProt-GOA
Evidence codes: ISS sequence or structural similarity

mitochondrial inner membrane (cellular component, GO:0005743)
- MT-CYB (Cytochrome b): located in, ISS
